# Tp53 (transformation related protein 53) (part 1 of 4)

Organism: Mus musculus
Source: UniBind robust binding sites
Method: ChIP-seq peaks with a well-placed motif match, within 1000 bases of a transcription start site; from most of the collection's experiments

Genes with a site, most supported first (11458):
Ercc5, Gm29282, Dnm3, Mdm2, ENSMUSG00000112446, Ccng1, Traf4, Syne3, Gm34093, Aaas, Gm36246, Fam162a, Mix23, Cdc23, ENSMUSG00000114235, Psrc1, Gm12522, Btbd8, Gm42489, Bbc3, Rps19, Bax, Ddias, Btg4, Csnk1g1,
D730003K21Rik, Btg2, Cdc34, Gm47021, H2bc22, H2ac22, ENSMUSG00000106281, Cdkn1a, ENSMUSG00000084825, Trim32, Exoc4, Gm1401, ENSMUSG00000106836, H2aj, ENSMUSG00000105415, Aen, Gm45399, Pidd1, Ckap2, ENSMUSG00000110419, ENSMUSG00000110498, Rps27l, Gm47856, Platr7, Gm11100,
Sp1, Pmaip1, Inka2, Gm6786, ENSMUSG00000104133, Mars2, ENSMUSG00000098409, Nudcd2, Hmmr, Dglucy, Gm47057, Map3k20, Dhx35, Rchy1, Thap6, Gm19353, AU040972, Gm49120, Trp53cor1, ENSMUSG00000081888, Inpp5b, Gm13067, Plb1, Rabgef1, Ndufa12-ps,
ENSMUSG00000107894, St18, ENSMUSG00000112706, Ctc1, Prkar1a, Tef, Morc3, ENSMUSG00000116927, Gm49959, Gm50168, ENSMUSG00000092719, Ttll9, Gm24185, Gm15987, ENSMUSG00000098359, ENSMUSG00000065882, Xrcc1, Snx20, Arih1, Ptp4a1, Arpc2, Slc19a2, Trp53, Tmem95, Laptm4a,
ENSMUSG00000104750, H4c4, Smim15, Slc39a14, H1f7, Ube2v2, Hat1, Sulf2, Dhx15, 9230114K14Rik, Svop, Gm43598, Crtc1, Ei24, Eda2r, Gm37225, Ugt1a7c, Ugt1a6b, Actr3, Rgl1, Zfp365, Cisd1, Wrap53, Gm11532, Kansl1,
Zfp750, Slc66a3, Gm47216, Gtse1, Gm15835, Cpped1, Cd80, Gm50051, Adrb2, Gm9949, Rhod, A930001C03Rik, Marchf5, ENSMUSG00000118236, ENSMUSG00000053117, Tubb4b, Eng, ENSMUSG00000088340, Fbxw7, Capzb, Rgs12, Mlec, Gm43029, Klhl26, Atg4d,
Rexo2, Pdcd7, Hspd1, Hspe1, Lrrfip1, Nucks1, Vamp4, ENSMUSG00000112797, Gja1, Gm26479, ENSMUSG00000082271, Alkbh5, Ppm1d, Srsf1, Gm11508, Akap1, Mthfd1, Gm47525, Siva1, Eci2, Rnf44, Arrdc3, ENSMUSG00000089827, Tbca, Ltb4r2,
Dleu2, Rb1, Ranbp1, Trmt2a, Gm9536, Rcan1, ENSMUSG00000116964, ENSMUSG00000077789, Noxo1, Gfer, Pigq, Kifc5b, Sgo1, Atl2, Msh6, Naa12, Txnl4a, Pola2, Esrra, Calhm2, ENSMUSG00000088226, ENSMUSG00000102677, Gm35584, Gask1b, ENSMUSG00000102191,
Gm22888, Tbc1d2, Klhl21, Gm9768, Cpeb2, Ubl3, Gm23485, Cox6b2, Sae1, Arhgap35, Gm12760, ENSMUSG00000030636, Vps36, 2310008N11Rik, Gdf15, Birc2, Gm47945, ENSMUSG00000111415, 2300009A05Rik, Gm16759, Prss42, Slc22a14, Cnppd1, Retreg2, Pid1,
ENSMUSG00000097988, Phlda3, Camsap2, Arpc5, Pou2f1, Gm26665, ENSMUSG00000111165, Gm47704, ENSMUSG00000055958, Gm18636, Gm33981, Rab21, ENSMUSG00000112301, Grip1, Ptges3, Ppia, Tbrg4, Nprl3, Rapgef6, Mrpl45, Krtap3-2, Kif18b, ENSMUSG00000064588, P4hb, Rab10,
Wdr35, Hsp90aa1, Gm5441, Mrs2, Gm11373, Gm48548, Clptm1l, Polk, Cert1, ENSMUSG00000103545, Gm48004, Bap1, Phf7, Mmrn2, ENSMUSG00000095299, Gm48909, ENSMUSG00000097997, ENSMUSG00000098626, Tpt1, Gm4285, Pick1, Gm49486, Poldip3, Rnu12, Gm49874,
Gm36201, Gm50293, Plxdc2, Commd3, Tmem250, Ass1, Ak1, Spc25, Scrn3, Cirsr, Or4a80, Cdan1, Dusp15, Pde7a, Papss1, Srsf11, Trp53inp1, Mms22l, ENSMUSG00000083565, Gne, Gm12899, Aldh4a1, Klhdc7a, Mir2139, Slc2a9,
Smim14, Gm43552, ENSMUSG00000107195, Zfp12, ENSMUSG00000108236, ENSMUSG00000080205, Aup1, Htra2, Plxna1, Apobec1, Gm29443, ENSMUSG00000108427, Bet1l, Gm45785, ENSMUSG00000109056, Fat1, ENSMUSG00000110409, Stox2, Mmp2, Gse1, Gm7395, Mindy2, Gm47121, Tbc1d8, Usp37,
Mtarc1, Bclaf1, ENSMUSG00000069713, Hmg20b, Slc25a3, Gm17745, Gm15910, Pa2g4, Lif, E230016K23Rik, Nme2, ENSMUSG00000083666, Rdm1, ENSMUSG00000065767, Birc5, Dcxr, Gstz1, Pomt2, ENSMUSG00000097399, Saysd1, Zfp219, ENSMUSG00000114446, Rap2a, Gm49460, Gm17189,
Gm31462, Rangap1, Zfp385a, Sec14l5, Usp7, Gm1600, Txndc11, Gm49595, ENSMUSG00000088049, Mir6362, Poglut1, Zbtb20, Gm15946, Zfp995, Zfp213, Rab40c, Gm16278, Cyp4f17, Pfdn6, Wdr46, Brd2, ENSMUSG00000071040, Gm50413, Brms1, Pabir1,
Bloc1s2, Casp7, Zdhhc12, Ddx20, Ddit4l, Dnajb5, Gm12635, Gm12647, Sesn2, Gm12981, Asap3, Ankrd65, Prr14l, Mxd4, Gm43791, Arap2, 1700071G01Rik, Mob1b, Gm42780, Tmem116, Erp29, P2rx7, Denr, Vkorc1l1, Smim30,
1110019D14Rik, Akr1b10, Wdr91, Trbv31, Cacna1c, Kptn, Gm45508, Sptbn4, Psmc4, Nomo1, Gm45102, Mesp2, Or14a257, Eed, E230029C05Rik, Gm44824, Plekha1, ENSMUSG00000086108, Cd151, Gm10575, Agpat5, Mak16, Gm22857, Ap1m1, Cdt1,
Septin7, Scn3b, 4833428L15Rik, Myo9a, Senp8, Snhg5, ENSMUSG00000083889, Gm8061, Prps2, Mybl1, Rab23, Tsga10, Gm26805, Gm16236, ENSMUSG00000089326, Serpine2, Cops7b, Pam, Desi2, Cox20, ENSMUSG00000086350, ENSMUSG00000097261, Eprs1, Rmnd1, Dcph1,
ENSMUSG00000097742, Cdk19, ENSMUSG00000038491, ENSMUSG00000111293, Mif, Mknk2, Utp20, Spryd4, Gm12132, Sec24a, Rad50, Cdc42se2, Lyrm7, Arf1, Map2k4, Mir3971, Suz12, Gm9796, Retreg3, Tubg1, Arhgap27, ENSMUSG00000085733, Hpcal1, Arf6, ENSMUSG00000052673,
Tshr, Cep128, 3300002A11Rik, Rps6ka5, Idi1, Gm48574, Enc1, Fcho2, Gm48596, Abhd4, Chmp7, Nudt18, ENSMUSG00000093387, Chrac1, Nup50, Pim3, Snora2b, ENSMUSG00000097827, Polr2h, Gm49736, Rabl3, Gtf2e1, Arl13b, Gm49226, Tiam1,
Gm37259, Get1, Zfp942, Ube2i, Dusp1, Stk38, ENSMUSG00000117050, Lsm2, ENSMUSG00000073415, Gm20409, Polh, Xpo5, Ralbp1, ENSMUSG00000097282, Gm20703, Birc6, Rock1, Rps14, Rin1, ENSMUSG00000114220, ENSMUSG00000097636, Gm16298, Tcf7l2, Rbm17, Vim,
Anapc2, Ssna1, ENSMUSG00000085976, Bdnf, Emc7, Gabpb1, Usp8, Zc3h8, Ahcy, ENSMUSG00000109877, Dynlrb1, Tox2, Gm14437, Nfatc2, Rps21, Mir3091, Fcrl1, Cct3, Tsacc, Zbtb7b, Slc27a3, Hormad1, ENSMUSG00000105385, Gm42678, Dennd2c,
Nsmaf, Pakap, Ssbp3, Tut4, Adprs, Maco1, Srrm1, ENSMUSG00000095213, Abcb1b, Gm5106, ENSMUSG00000085166, Dthd1, Klf3, Arhgap24, Ulk1, Gm17122, Gm43637, Sh2b3, Ccdc92, Zfp664, Ubc, Gm10382, Mir25, Mir106b, Mir93,
Pot1a, Adcyap1r1, Vopp1, Pcbp1, 1600020E01Rik, Xpc, Lsm3, Alox5, Zfp787, Zim1, Axl, Tsku, Fhip1b, Gm45885, Tnrc6a, Zfp696, Tacc2, Mthfsd, Sprtn, Exoc8, Cep126, Acad8, Thyn1, Ets1, Ankk1,
4933433G08Rik, Gm10642, Atosa, Gm28979, Gm28548, Poc1a, Ndufaf3, ENSMUSG00000103103, ENSMUSG00000092915, Mir191, Dync1li1, ENSMUSG00000077858, Gria3, Hprt1, ENSMUSG00000097797, Ppil3, Nif3l1, Nbeal1, ENSMUSG00000088973, Gm29641, Idh1, Pikfyve, Abca12, Plcd4, Nhej1,
Gigyf2, Inpp5d, Per2, Gm19085, Serpinb5, Adcy10, Tgfb2, Gm29491, ENSMUSG00000089392, Shprh, Gm16210, Cd24a, Dnajb12, Anapc16, Ascc1, Hk1, Hk1os, Cbarp, Klf16, Sf3a2, Plekhj1, ENSMUSG00000083808, Tbxa2r, Nfyb, Ikbip,
Apaf1, Ntn4, Gm28592, Llph, Znrf3, Snora9, Snhg15, ENSMUSG00000085665, Npm1, Mapk7, Srr, Smg6, Glod4, Mrm3, Phf12, Tnfaip1, Ift20, Aatf, Zpbp2, Krtap2-20, Vps25, Rhbdf2, Alyref, Anapc11, ENSMUSG00000075833,
Gm48525, Gm6993, Gm16267, Eapp, ENSMUSG00000096349, Psma6, Mgat2, Rpl36al, Gm49384, Wdr89, Cipc, Ppp4r3a, D130020L05Rik, Tunar, Gm35413, ENSMUSG00000082396, Pak1ip1, A730081D07Rik, Ppp3cb, 1810062O18Rik, ENSMUSG00000057606, ENSMUSG00000115237, Chd8, Cma1, Ndfip2,
Gm22379, Gm34150, ENSMUSG00000097679, Rrm2b, Gm7691, Cyrib, Zc3h3, Sack1h, Apol8, Rpl3, ENSMUSG00000105167, Xrcc6, Siral2, Atxn10, Cacnb3, Letmd1, Map3k12, Atp5mc2, Abcf3, Gm15760, Gm6640, Gm26569, Pros1, Gm7501, Hlcs,
Mx1, Gm8376, Agpat4, Wdr27, 1600012H06Rik, Abca3, Abca17, Nme4, Ergic1, Def6, Gm36199, ENSMUSG00000117575, ENSMUSG00000094785, Kifc1, H2-DMa, Rrp36, Cnpy3, Nfya, Oard1, Gm49893, ENSMUSG00000117249, Sh3gl1, Ranbp3, ENSMUSG00000117335, Crim1,
ENSMUSG00000117648, Taf4b, Paip2, Gm50163, Mzb1, Dcp2, Tubb6, Mbd2, Frmd8, Sac3d1, Incenp, ENSMUSG00000118100, Prpf19, Ms4a10, Uhrf2, Lcn5, Rab14, Rbm43, Mtch2, ENSMUSG00000098024, Astl, Slc20a1, Gm56350, ENSMUSG00000001768, Ttc14,
Sox2ot, Anxa5, 1810062G17Rik, Mir7009, ENSMUSG00000105258, Gpr87, Slc33a1, Gm26850, ENSMUSG00000074513, Efna1, Il6ra, Gm42809, Gm52952, Ciart, Notch2, ENSMUSG00000106227, Ampd2, Gm12500, Rnpc3, Rpl34, Gm42997, Ube2d3, 4930539J05Rik, Gm38139, Rps20,
Gm24016, Asph, Dnaja1, Mir207, Zbtb5, 1700055D18Rik, Ipp, Gpbp1l1, Sf3a3, Gm29942, Hmgcl, Cdc42, Ubr4, ENSMUSG00000085395, Espn, Wrap73, Krit1, Preb, Uvssa, Prom1, Rbm47, ENSMUSG00000080601, Gm42569, Tec, Srp72,
Utp3, Uso1, Cdc7, Ccdc18, Tmed5, A430073D23Rik, Ep400, Gm15559, Git2, Dynll1, ENSMUSG00000086368, Trafd1, Gm42917, Gm42020, Fam216a, Gpn3, Ywhag, Wipi2, ENSMUSG00000087846, Gm19172, Gm43967, Kbtbd2, ENSMUSG00000108080, Tnip3, Retsat,
Elmod3, Isy1, ENSMUSG00000107397, Slc6a6, Kdm5a, Parp11, Fkbp4, Gm10069, Sinhcaf, Leng8, D030047H15Rik, Ppp1r12c, Pinlyp, Izumo2, Klf13, Mphosph10, Mcee, Det1, ENSMUSG00000108791, Capn5, ENSMUSG00000099137, Fam168a, P2ry6, Tmem41b, Plekha7,
Thumpd1, Ndufab1, Sh2b1, Armc5, Dock1, Zfp511, Tubgcp2, Or12j5, Hras, Lrrc56, Slc25a22, Trappc5, Gm45231, Zfp958, Gm15346, Plpbp, ENSMUSG00000091154, ENSMUSG00000110116, ENSMUSG00000110321, Wwc2, Slc25a42, Armc6, Sugp2, Homer3, Pgpep1,
Myo9b, Haus8, Otud4, Gypa, Tecr, Cfap20, Gm45854, Pskh1, 1110028F18Rik, Disc1, Icam1, H2ax, ENSMUSG00000105072, Gm48853, Scn4b, Peak1, Kif23, Ccpg1, Pierce2, Hmgcll1, Gm26903, Rbp2, Ppp2r3a, Uba5, Acad11,
Ackr4, Gm47000, Rassf1, Gpx1, Gm37401, ENSMUSG00000097821, Emd, Arhgef9, Gm1720, Gm15261, Rpl7, ENSMUSG00000100110, Uggt1, Map4k4, Slc39a10, Gm37535, Gm31812, Gm18800, Gm9553, Tns1, Ptma, Dbi, 3110009E18Rik, Gm37772, Cxcr4,
Dhx9, Klhl20, Gm37273, Cfap126, F11r, ENSMUSG00000103979, Degs1, ENSMUSG00000102234, Iars2, Gm37785, 5033404E19Rik, Gm37849, Mir205, Gm32250, Tnfaip3, Gm54624, Sesn1, ENSMUSG00000111131, Psap, Ccar1, Ctnna3, Fam13c, Ipmk, Col18a1, ENSMUSG00000112652,
Sbno2, ENSMUSG00000089228, Cactin, Fzr1, ENSMUSG00000112110, Tmem19, Kifc5c-ps, Rassf3, Mbd6, ENSMUSG00000092593, ENSMUSG00000040195, Nabp2, Sfi1, Selenom, Mgat1, Canx, Phykpl, Trappc2b, Jade2, Vdac1, Irf1, Hint1, Cnot8, Akap10, Aurkb,
Kdm6b, Cd68, Slc25a11, Rnf167, Wscd1, Mnt, Mir132, Mir212, Nsrp1, Mir423, Myo18a, Wsb1, Luc7l3, Kat7, Gm11520, Ttll6, Nfe2l1, Pip4k2b, Mir8102, Rpl27, Nol11, Nat9, Slc38a12, Evpl, Rab10os,
Asxl2, 1110002L01Rik, Gm19084, Klf11, Rnf144a, Mir6538, Nkx2-9, Adam4, Dcaf4, Gm47132, Zfyve21, Xrcc3, Gdi2, H4c9, H4c1, Gm48706, Ly86, Ssr1, ENSMUSG00000114525, Txndc5, ENSMUSG00000114638, Gm34022, B230219D22Rik, Hnrnpa0, Spata31d1b,
Dapk1, Fastkd3, Mtrr, Sdha, Ccdc127, Fam81b, Arb2a, ENSMUSG00000114554, Vcan, ENSMUSG00000091419, 2310005E17Rik, Slc30a5, Plk2, Ecd, Fam149b, Dnajc9, Samd8, Gm47774, Slmap, Arhgef3, Prkcd, Sfmbt1, Eaf1, Mettl6, Gm48948,
Gmpr2, Nedd8, Sacs, 1700109G14Rik, Ints6, Prss55, Dpysl2, Gm5464, Dgkh, Dzip1, Tm9sf2, ENSMUSG00000085615, Wdr70, ENSMUSG00000115249, Klf10, Slc25a32, Dcaf13, Eif3e, Gm25007, Samd12, Gm19510, ENSMUSG00000096173, Slc45a4, Ift27, ENSMUSG00000116287,
Micall1, Gm10863, Tmem184b, Atf4, Desi1, Ttll1, ENSMUSG00000116072, Creld2, Alg12, Tmem106c, Rhebl1, Tuba1c, Tmbim6, Gm49483, Tarbp2, Mir688, Zfp263, Coro7, Hapstr1, A930007A09Rik, Rrn3, Gnb1l, Rtl10, Yeats2, Abcc5,
Magef1, ENSMUSG00000116793, Hcls1, Gm9968, Naa50, Atp6v1a, Atg3, Slc35a5, Zfp654, Cggbp1, Gbe1, Mis18a, Vps26c, Hmgn1, Zbtb21, Arid1b, Fndc1, Tbc1d24, Ccnf, Traf7, Rps2, Snora64, Snora78, ENSMUSG00000090101, Hagh,
Fahd1, Wdr90, Gm49897, 1700030A11Rik, Glp1r, Gm50249, Slc39a7, Rxrb, Gm20427, Bag6, Ddx39b, Gm22589, Ccnd3, Gtf2f1, ENSMUSG00000109739, Vapa, Tgif1, Pigf, ENSMUSG00000097413, Srp19, Reep2, Cystm1, Taf7, Chmp1b, Gm50169,
ENSMUSG00000117870, Cyb5a, Ndufv1, Rce1, Rbm4b, Kat5, Map3k11, Pcnx3, Dpf2, Gm42067, Mrpl49, Fau, Cox8a, Naa40, Mta2, Fth1, Ccdc86, Fas, Tnks2, Pgam1, Zdhhc16, Exosc1, Chuk, Fbxw4, Nfkb2,
4833438C02Rik, Eif3a, Gm37499, Abi1, Ndor1, Tmem203, Man1b1, Lrrc8a, ENSMUSG00000100747, BC005624, Usp20, Cdk9, Mir2861, Mir3960, Hc, Zbtb6, Rabgap1, Zbtb26, Gm13560, Itprid2, Itgav, Dgkz, ENSMUSG00000085417, Arhgap11a, Spred1,
Ehd4, Pdia3, Catsper2, Trpm7, Mir6339, Nop56, Pank2, Rnf24, Cds2, Kif16b, Cst3, Eif2s2, Gss, ENSMUSG00000085010, Mmp24os1, Blcap, Tti1, Rprd1b, Gm24411, Snhg17, Arhgap40, Ywhab, Zfp335, Zfp335os, Zmynd8,
Lsm14b, Mrgbp, Polr3k, Fabp5, Exosc9, Ccna2, Gm43555, Gm43437, Mbnl1, Kcnab1, 6430573P05Rik, Ubqln4, Khdc4, Gm43714, Gm16048, Smcp, ENSMUSG00000105708, Rprd2, Bola1, Pias3, Mab21l3, Bcas2, Gm15471, Ahcyl1, Csf1,
Tmem167b, Pdlim5, Gbp3, Gm43445, Hs2st1, Ankrd13c, Plekhf2, Pdp1, 1700123M08Rik, Fbxl4, Bach2os, Tzmp1, Ndufb6, Msantd3, Rad23b, Elp1, Abitram, Txn1, Ptgr1, Ttc39b, Snapc3, Fggy, Pde4b, Slc35d1, Mycbp,
Thrap3, Zmym6, Marcksl1, Mecr, Phactr4, Atp5if1, Gm12999, Rpa2, Ppp1r8, Stx12, Gm13033, Sytl1, Cep85, Trim63, Ldlrap1, Gm13053, Cfap107, Dhrs3, Cdk11b, Gm16023, Gm16008, Phtf2, Tmem60, Agap3, Gm26608,
Cad, Rnf4, Bloc1s4, Gm43701, Rpl9, Gm43282, Rest, Abcg3, Chek2, Hscb, Gm42778, Triap1, Gatc, Med13l, Gm43571, Gm38102, Vps33a, Sbno1, Snrnp35, Dhx37, Fzd10os, Fzd10, Ran, Gtf2i, Gm42885,
Styxl1, Mdh2, ENSMUSG00000088188, Ppp1r35, Spdye4b, Rbak, Rasl11a, Gtf3a, Gm15408, Pdk4, Lncpint, Cald1, Ndufb2, Gm16272, Gadd45a, Mat2a, Particl, Gm44091, Sec61a1, Gm44430, Gt(ROSA)26Sor, Ogg1, Gm15492, Tatdn2, Lpcat3,
BC035044, Eps8, Strap, Aebp2, Gm44013, Etnk1, Hspbp1, Zfp324, Fbxo46, Mark4, Gm44658, Smg9, ENSMUSG00000108503, Pld3, 2310022A10Rik, Hnrnpl, Gm44702, Actn4, Cox7a1, Gpi1, Gm12758, ENSMUSG00000086526, Gm45124, ENSMUSG00000109198, Cpt1c,
Slc6a16, Gm45674, Mef2a, Gm44686, Akap13, Sema4b, Pcf11, Ndufc2, Lipt2, Mrpl48, Rab6a, Clpb, Trim30a, ENSMUSG00000085945, Taok2, Fgfr2, Zranb1, Ctbp2, Insyn2a, Mgmt, Or13a21, Mir210, Ctsd, Syt8, Cars2,
Gm5907, Erich1, ENSMUSG00000074461, Ankrd37, Cfap97, Casp3, Primpol, Psd3, Ndufa13, Gatad2a, Upf1, Ell, Cherp, Med26, Gm45872, Il15, A230103J11Rik, Mir7070, Wdr83, Wdr83os, Zfp423, Cyld, ENSMUSG00000110708, Mmp15, Slc12a4,
Txnl4b, Dhx38, Dhodh, Znrf1, Bcar1, Aprt, Tsnax, Gm26397, Tomm20, Or7e168, Dnmt1, Kri1, Anln, Herpud2, Gm29642, St14, Slc37a2, Gm48081, Vwa5a, Bcl9l, ENSMUSG00000080401, Fam219b, ENSMUSG00000097445, Islr2, Rps11-ps1,
Parp6, Smad3, Kbtbd13, Tpm1, Adam10, ENSMUSG00000111827, Irak1bp1, Foxl2, Foxl2os, ENSMUSG00000103452, Stag1, Cep63, Anapc13, Abhd14b, Abhd14a, Trex1, ENSMUSG00000025646, Scap, Trak1, Higd1a, ENSMUSG00000111079, Gm15029, Gm16383, ENSMUSG00000082005, Ogt,
Mir421, Mir374b, Mir374c, Kcne5, Lhfpl1, Ap1s2, Atp6v1h, Rb1cc1, ENSMUSG00000090031, Gm37509, Tmem14a, ENSMUSG00000099343, Kcnq5, ENSMUSG00000102766, Sdhaf4, ENSMUSG00000102495, Dst, Arhgef4, Gm38049, Mgat4a, Mrpl30, Mitd1, Rev1, Gm37265, Snord89,
ENSMUSG00000091937, Gm28151, Sf3b1, Mob4, Maip1, Tyw5, Raph1, Gm28845, ENSMUSG00000093956, ENSMUSG00000093843, Tmbim1, Cnot9, Cyp27a1, Tex44, Scarna6, Ugt1a6a, ENSMUSG00000098368, Cops8, Ube2f, Or9s14, Dusp28, Thap4, Atg4b, D2hgdh, Gm5264,
ENSMUSG00000100247, ENSMUSG00000096241, Clasp1, Slc35f5, Ccnt2, 2900009J06Rik, Dars1, Pm20d1, Tmcc2, Ppp1r15b, Gm26616, Ppp1r12b, Ube2t, Lgr6, Arl8a, ENSMUSG00000087721, ENSMUSG00000097113, Ivns1abp, ENSMUSG00000100954, Gm29441, Cenpl, Dars2, Mettl13, Selp, Sft2d2,
Gpr161, Gm38210, ENSMUSG00000103242, Gm37982, Rgs5, Tomm40l, Alyref2, ENSMUSG00000091993, ENSMUSG00000094668, Ncstn, Copa, Tagln2, Hnrnpu, Kif26b, ENSMUSG00000055676, Itpkb, Gm8146, Disp1, Taf1a, Mir1981, Mtarc2, Irf6, Plekhg1, ENSMUSG00000089023, Perp,
9230106D20Rik, Pex7, Ahi1, 1700020N01Rik, Taar7b, Hint3, Hey2, Tspyl1, Rev3l, Traf3ip2os1, Slc60a2b, ENSMUSG00000097890, Cep57l1, Rtn4ip1, Atg5, Lims1, Mcu, Ddit4, Eif4ebp2, Tysnd1, Gm5424, Mir7662, Ddx21, Gm47257, Ado,
Ank3, Ccdc6, Zwint, Smarcb1, ENSMUSG00000082619, Pfkl, Casp14, Misp, Rps15, Mbd3, Csnk1g2, Mob3a, Izumo4, Sppl2b, Lsm7, Timm13, Lmnb2, Nfic, Gna15, Gm47697, Appl2, Ric8b, Pwp1, Ascl4, Gm19989,
Anks1b, Cdk17, 4930525C09Rik, Pawr, E2f7, Yeats4, Gm48772, Tmbim4, Gm48591, Ddit3, ENSMUSG00000092384, LOC139637967, Mir6914, Rnf41, Patz1, Limk2, Sec14l3, Ccdc117, Urgcp, Ube2d-ps, Tmed4, Ogdh, ENSMUSG00000086839, Purb, Upp1,
ENSMUSG00000085091, Gm12023, Actr2, Rab1a, Aftph, Prorsd1, ENSMUSG00000085165, Fgf18, Adam19, Med7, Gm12175, Zfp354c, Cdkl3, Ppp2ca, ENSMUSG00000093006, Aff4, Mir7671, P4ha2, Gm12223, Gpx3, Gm22603, Zfp692, Iba57, 2310033P09Rik, ENSMUSG00000072898,
Flcn, ENSMUSG00000087249, Med9, Med9os, Rasd1, Per1, Cyb5d1, Naa38, Sox15, Med11, Zzef1, Cyb5d2, Cluh, Pafah1b1, Sgsm2, Mir22hg, Rflnb, Abr, Cpd, Foxn1, Tmem97, Gm25867, ENSMUSG00000109297, Ccl12, Rad51d,
Slfn10, Gm48434, Gas2l2, ENSMUSG00000081342, Tbx2, 2610027K06Rik, Lrrc59, Gm22456, ENSMUSG00000089404, Itga3, Ube2z, Prr15l, ENSMUSG00000047988, Srcin1, Psmb3, Rapgefl1, Rara, Gm52961, Krt15, Eif1, Hsd17b1, Etv4, Dusp3, Cfap97d1, Tmub2,
Gpatch8, ENSMUSG00000093133, Mir3064, Kpna2, Pitpnc1, Helz, ENSMUSG00000059706, ENSMUSG00000086078, Arsg, Slc16a6, Wipi1, Fam20a, Sumo2, Tmem94, Tsen54, H3f3b, Unk, Mfsd11, Srsf2, Mgat5b, Gm34418, Cyth1, Lgals3bp, Hgs, Arl16,
Dus1l, Narf, ENSMUSG00000111889, Slc7a15, Sdc1, Smc6, Gen1, Gm48209, Greb1, Gm36495, Gm48291, Odc1, Gm22748, ENSMUSG00000069755, 3110053B16Rik, ENSMUSG00000092229, Id2, Myt1l, Bcap29, Sypl1, 4933406C10Rik, Gm24429, Ahr, Gm48236, ENSMUSG00000111960,
Stxbp6, G2e3, Hectd1, Cfl2, ENSMUSG00000113209, Mettl28, Srp54a, Gpr135, Jkamp, L3hypdh, Hif1a, Hspa2, Pals1, Plek2, ENSMUSG00000112545, Srsf5, ENSMUSG00000112880, Rnf113a2, Ltbp2, D030025P21Rik, Tmed8, Samd15, Ism2, ENSMUSG00000113617, ENSMUSG00000064972,
Gm47116, Ttc7b, Gm36756, Gm45777, Papola, Vrk1, Gm48630, Tmem179, Akt1, Cep170b, Esyt2, Rnu7-ps1, Gm48889, B3galnt2, AW209491, Cdk13, Vps41, H4c6, ENSMUSG00000088030, H1f2, H2ac4, ENSMUSG00000106203, Wrnip1, Gm15908, ENSMUSG00000114251,
ENSMUSG00000114851, ENSMUSG00000098481, Gm47039, Gm48188, Tbc1d7, Nol7, Mcur1, Rnf144b, Ninj1, Ippk, Gm33424, Gm17617, Slc34a1, Fam193b, Tut7, ENSMUSG00000114354, Fbp2, Gm48812, ENSMUSG00000102282, Slc71a2, Ptdss1, Mterf3, Zfp456, Gm28041, Zfp874a,
Gm38307, Zfp85, Cast, Arsk, Skic3, Atg10, Zfyve16, Ankdd1b, Ankra2, Utp15, Btf3, Gm9828, Tnpo1, Ccnb1, ENSMUSG00000114730, Srek1, Rnf180, Kif2a, 3830408C21Rik, Map3k1, Fhit, Nr1d2, Gm17105, Gm26660, Zcchc24,
Lrtm1, Dcp1a, Mapk8, Anxa8, Sncg, Ccser2, Lrit1, Fbxo34, Gm43766, Ppp1r3e, Ipo4, Rabggta, Mphosph8, Btf3-ps18, Pspc1, Spata13, Spryd7, Gm37820, Fam124a, Mir6541, Ephx2, Tsc22d1, Akap11, ENSMUSG00000115225, Dnajc3,
Dock9, Nadk2, Gm18714, Laptm4b, Ncald, Gm49439, Gm25093, Gm48926, 9130401M01Rik, Zhx1, Gm29394, Washc5, Nsmce2, Top1mt, Zfp623, Eppk1, Plec, Parp10, Adck5, Lrrc14, Recql4, Zfp251, Zfp7, Apol10b, Gm49694,
Triobp, Pla2g6, Kdelr3, Cby1, Fam227a, Josd1, ENSMUSG00000116125, Gm17597, Samm50, Gm5214, Phf21b, ENSMUSG00000089680, Tafa5, Mapk8ip2, Shank3, Kif21a, Ano6, ENSMUSG00000097643, Gm49506, Wnt10b, Prkag1, ENSMUSG00000116223, Tuba1b, Prpf40b, ENSMUSG00000090062,
Nr4a1, Krt5, ENSMUSG00000036305, Naa60, Carhsp1, Yars2, Ppm1f, Hira, Mrpl40, Lamp3, Vps8, Gm49607, ENSMUSG00000084439, Gm18896, AU015336, Fam43a, Gm49756, Gm49705, Lrch3, Zfp148, Slc12a8, Parp9, Gm15638, Pcnp, Nit2,
ENSMUSG00000097876, 4930453N24Rik, Gm49640, Cadm2, Btg3, Eva1c, Paxbp1, 4931406G06Rik, Gm15976, Atp5po, ENSMUSG00000087190, Cbr3, Gm6599, A630089N07Rik, Cldn20, Tulp4, Mpc1, Qki, Gm49962, ENSMUSG00000117099, ENSMUSG00000071273, Zscan10, Sbpl, Prss30, Prss22,
Nherf2, Mapk8ip3, Clcn7, Tsr3, Gnptg, Gm50274, Atp6v0e, Crebrf, Cuta, Hmga1, Gm49774, Nudt3, Gm49741, Rpl10a, Gm49889, Mapk14, ENSMUSG00000087693, Srsf3, Gm16196, Akap8, Tap1, Psmb9, Mrps18b, Ppp1r10, Supt3,
Aars2, Plcl2, Rab5a, Uhrf1, Catsperd, Cntnap5c, Ndufv2, Gm47471, ENSMUSG00000073374, Akain1, ENSMUSG00000096988, Gm49905, Gm50047, Cebpzos, ENSMUSG00000117415, Thumpd2, Gm4601, ENSMUSG00000117446, Plekhh2, Socs5, Mcfd2, Ttc7, 4833418N02Rik, Bambi, Mkx,
ENSMUSG00000117356, Lama3, Gm29200, Cabyr, Osbpl1a, Mir6360, Sft2d3, Wdr36, Reep5, ENSMUSG00000088059, Snhg4, Matr3, Pcdhgc3, ENSMUSG00000118056, Pcdh1, ENSMUSG00000089983, Rnf14, Nr3c1, Yipf5, Pou4f3, Gm22791, Sema6a, Dtwd2, Gm16283, 9330117O12Rik,
Gm50365, Phax, Aldh7a1, Marchf3, Prrc1, Smim3, Htr4, Txnl1, ENSMUSG00000118375, Oacyl, ENSMUSG00000091695, Seh1l, Gm26910, Ctif, Ctdp1, ENSMUSG00000097181, Ptgr3, Cndp2, Cbln2, Tcirg1, ENSMUSG00000024869, Gm16312, Nudt8, 4833408A19Rik, Mir192,
Mir194-2, Prdx5, Ppp1r14b, Rcor2, Snora57, 1810009A15Rik, Mir5136, Gm49416, Ganab, ENSMUSG00000118330, Tkfc, Tmem132a, ENSMUSG00000099757, Tle4, Tjp2, ENSMUSG00000089952, Glis3, Plpp6, Spata6l, Rcl1, Ric1, A930007I19Rik, Sgms1, Sgms1os1, Pank1,
Sorbs1, Blnk, ENSMUSG00000117728, Crtac1, Cutc, Cox15, Lzts2, Kazald1, Sufu, Neurl1a, ENSMUSG00000118127, Gpam, ENSMUSG00000118099, Afap1l2, Ablim1, Nanos1, Suv39h2, ENSMUSG00000086018, ENSMUSG00000069188, Cdc123, Gm37866, Rsu1, Gm13270, Gm37126, Otud1,
Arhgap21, Yme1l1, Mastl, Arrdc1, Nrarp, Mir3087, Pmpca, Entr1, Mymk, Fam163b, Brd3, Rxra, Pierce1, Tsc1, Gm13396, Odf2, St6galnac4, Sh2d3c, Tor2a, Angptl2, Gm38011, Gm13419, Cutal, Cntrl, Gsn,
Ggta1, ENSMUSG00000081421, Gm44062, Orc4, Mbd5, Gm13535, ENSMUSG00000091922, Pkp4, Ccdc148, 5330411J11Rik, Wdsub1, Osbpl6, Prkra, Ttn, ENSMUSG00000077382, ENSMUSG00000097187, Or5ak24, Or4c101, Prdm11, Nat10, ENSMUSG00000076233, ENSMUSG00000082845, Hipk3, Qser1, ENSMUSG00000099470,
ENSMUSG00000093368, Pak6, Chst14, ENSMUSG00000081413, Spint1, Mga, Gm28042, ENSMUSG00000087458, Jmjd7, Epb42, Ckmt1, Ell3, Serf2, Ncaph, Adra2b, Zc3h6, Gm10762, A730036I17Rik, Fermt1, Kat14, Pet117, Xrn2, Nkx2-2, 6430503K07Rik, Gm14132,
3300002I08Rik, Fkbp1a, ENSMUSG00000087433, Mir5622, Mapre1, Gm15557, Ergic3, Epb41l1, Gm14225, Adig, Sack1d, Jph2, Ube2c, ENSMUSG00000086453, Snx21, Pltp, Ocstamp, Gm28163, Znfx1, Zfas1, Gm25878, ENSMUSG00000098430, Ube2v1, Ptpn1, Gm52960,
Zfp64, Tfap2c, ENSMUSG00000082641, Prelid3b, Gm14618, Mtg2, Cables2, Bhlhe23, ENSMUSG00000087550, Mir124a-3, ENSMUSG00000098051, Eef1a2, Dnajc5, Gm29797, Tpd52, E2f5, ENSMUSG00000082766, Pik3ca, Dnajc19, Gm6639, ENSMUSG00000105516, Pgrmc2, Noct, Rab33b, Gm38160,
Exosc8, Alg5, Rfxap, Serp1, Eif2a, Mir8120, Ift80, Smc4, Trim59, Golim4, Dchs2, Tmem131l, Gm38041, Sh3d19, 1700113A16Rik, ENSMUSG00000065236, Gm15417, Tpm3, Gatad2b, Ints3, S100a2, Kplce, S100a10, Mrpl9, Oaz3,
Cdc42se1, Mllt11, H2ac20, ENSMUSG00000106431, Txnip, ENSMUSG00000087610, Cd160, Vangl1, Slc16a1, St7l, Capza1, Prmt6, Gm22337, Frrs1, 1700061I17Rik, Ptbp2, Gm43283, Ank2, Gar1, Cyp2u1, ENSMUSG00000097761, Npnt, Selenof, Clca2, Zranb2,
ENSMUSG00000105834, 1810013D15Rik, Cth, Chchd7, ENSMUSG00000092724, Dpy19l4, Lrrc69, Pip4p2, Ccnc, Topors, Smu1, ENSMUSG00000102880, Abca1, Lexis1, Gm26144, Ctnnal1, ENSMUSG00000085654, Ptpn3, Zkscan16, Hdhd3, Alad, Ambp, Whrn, Megf9, Gm5287,
Kdm4c, ENSMUSG00000085482, Mllt3, Gm12631, Gm49890, Tek, Cyp2j9, ENSMUSG00000076294, Gm12801, Mier1, Cc2d1b, Gm12743, Osbpl9, Cdkn2c, Efcab14, Ccdc17, Ccdc163, Mmachc, Elovl1, Cdc20, Ppcs, Zmynd12, Foxo6, Rhbdl2, ENSMUSG00000054304,
Snip1, Zc3h12a, Khdrbs1, Srsf4, Rab42, Snora44, ENSMUSG00000064949, Snora16a, ENSMUSG00000080615, ENSMUSG00000105911, Smpdl3b, Mir7017, Map3k6, Tmem222, Sh3bgrl3, Pdik1l, Grhl3, Srsf10, Fuca1, Akr7a5, Slc66a1, Gm50453, Arhgef10l, Rcc2, Szrd1,
Fbxo42, ENSMUSG00000103366, ENSMUSG00000048406, Exosc10, Nol9, Dffb, Trp73, Nadk, Vwa1, Ttll10, Gm13648, Gm42686, Gnai1, Pus7, Nup42, ENSMUSG00000086769, Atg9b, ENSMUSG00000089475, Rheb, Paxip1, Cnpy1, Ube3c, ENSMUSG00000085099, Agbl5, Cgref1,
Eif2b4, Snx17, Bod1l, Gm42555, Lap3, Smim20, ENSMUSG00000106808, Gm3716, N4bp2, ENSMUSG00000106978, Atp10d, Slain2, ENSMUSG00000107272, Cwh43, Snora26, Ppat, Paics, Gm20121, Gm53044, Dck, ENSMUSG00000088075, ENSMUSG00000098711, 5430416N02Rik, ENSMUSG00000098793, Gm42690,
Coq2, 1700016H13Rik, Gm43818, Zfp644, Gm28039, Tgfbr3, ENSMUSG00000106028, Gm15446, Fbrsl1, Pitpnb, ENSMUSG00000099219, Gm27680, Ung, Tchp, Gm57857, Bicdl1, Ccdc60, Taok3, ENSMUSG00000092939, Acad10, Brap, Anapc7, Mlxip, Gm15747, Kntc1,
Rsrc2, Gm43752, Aacs, Pom121, Hip1, ENSMUSG00000094372, Pop7, 9130604C24Rik, Pcolce, Gm36266, Spacdr, Lamtor4, C130050O18Rik, Micall2, Mafk, Lfng, Gm43703, Actb, Aimp2, ENSMUSG00000079109, Tecpr1, Gm43267, Smurf1, Zscan25, Gsx1,
Alox5ap, Gm42960, Vps50, Pon2, Samtor, Wasl, Gm20756, Hilpda, Garin1b, Dgki, Mgam2-ps, Ephb6, Casp2, Pdia4, Zfp398, Zfp777, Tra2a, Skap2, Gm44077, Tax1bp1, Gm43966, ENSMUSG00000087670, Ggct, Fkbp9, Tigd2,
Smarcad1, Prdm5, ENSMUSG00000085689, Serbp1, Igkv1-131, Fabp1, Pole4, Ino80b, 1700003E16Rik, Wdr54, Dguok, Nfu1, Gfpt1, Rab7, Rpn1, 4930512J16Rik, Fbln2, Tmem43, Chchd4, Fgd5, Kbtbd8, ENSMUSG00000085413, Eogt, Gm44065, Setd5,
Brpf1, Gm23527, Hnrnpf, Gm43863, Ankrd26, Erc1, Wnk1, B4galnt3, Slc6a13, ENSMUSG00000107578, Nop2, Etv6, Iapp, Ldhb, Gm44306, Fgfr1op2, Ints13, Tm7sf3, Caprin2, Gm25539, Rps9, Tmem86b, Ube2s, Zfp865, Zfp580,
Epn1, Napa, Ccdc9, Ppm1n, Ppp1r13l, Zfp428, Irgq, Gm53033, Dedd2, Dmac2, B3gnt8, Bckdha, Exosc5, Sertad3, Prx, Plekhg2, Zfp36, Gm44710, Ppp1r14a, Zfp568, Gm26920, Zfp566, E130208F15Rik, ENSMUSG00000109049, Lrfn3,
Kmt2b, Mir3569, Scn1b, Gramd1a, Rhpn2, 1600014C10Rik, ENSMUSG00000108332, Vmn2r-ps58, Spib, Sphk2, Rpl18, Herc2, Gm34121, Fan1, Gm45206, Pde8a, Rps17, 3110040N11Rik, Gm45016, Gm45845, Gm45088, ENSMUSG00000109383, Gm45838, Cemip, ENSMUSG00000098066,
ENSMUSG00000102555, Gm15414, Slco2b1, P2ry2, Fchsd2, Pgap2, Rrm1, ENSMUSG00000109609, Akip1, Psma1, Syt17, Itpripl2, Tmc7, Gm39079, Lyrm1, Polr3e, Hs3st4, Gm27040, Atxn2l, Ypel3, ENSMUSG00000055323, Tmem219, Maz, ENSMUSG00000064429, Zfp747,
Fbrs, Stx4a, Gm21974, Vkorc1, ENSMUSG00000108578, ENSMUSG00000050189, 2310057M21Rik, Acadsb, Ikzf5, Fam53b, Edrf1, Ptpre, Ppp2r2d, Mapk1ip1, Spef1l, Ifitm3, Ifitm10, Ascl2, Osbpl5, Gm44999, Stxbp2, Clec4g, Ctxn1, Efnb2, ENSMUSG00000040467,
Ing1, Arhgef7, Tfdp1, Mcph1, Vdac3, Gm15816, Golga7, Gm45412, Nsd3, Erlin2, Tnks, ENSMUSG00000054247, ENSMUSG00000092685, Gm6329, Sorbs2, Aga, Gm45360, Mfap3l, ENSMUSG00000109930, Clcn3, ENSMUSG00000045746, Msmo1, ENSMUSG00000086156, Tssk6, Uba52,
Fkbp8, Kxd1, Ssbp4, Gm45546, Mpv17l2, Ankle1, Jak3, Hsh2d, Slc35e1, ENSMUSG00000097000, Smim7, Large1, Hmox1, Arhgap10, ENSMUSG00000097882, Slc10a7, Rbmxl1, Lsm6, Mmaa, ENSMUSG00000097174, Scoc, Dnajb1, Ddx39a, Adgre5, Brme1,
Cc2d1a, Gm37352, Gcdh, Nup93, Ces2e, Ces2f, Elmo3, Esrp2, 1810019D21Rik, Cyb5b, Ap1g1, ENSMUSG00000090039, St3gal2, Glg1, Pkd1l2, 6430548M08Rik, Cibar2, Slc7a5, ENSMUSG00000074052, Gm37497, Zfp469, Cyba, Snai3, Cbfa2t3, Gm10612,
Tcf25, Tubb3, ENSMUSG00000111085, Cep295, Smco4, Or1m1, Or7f1-ps1, Npsr1, Zbtb44, ENSMUSG00000111673, Chek1, Ubash3b, Cbl, Fxyd2, A830035O19Rik, Gm31816, Dixdc1, Fdxacb1, Cfap68, Poglut3, 4930550C14Rik, Cul5, Lingo1, Insyn1, Pkm,
ENSMUSG00000094201, Ciao2a, Bnip2, Gm28731, Fam81a, Sltm, Prtg, Mapk6, 4933433G15Rik, Cilk1, Phip, Dop1a, Morf4l1, Adamts7, Plod2, B430319G15Rik, Gm5370, Dipk2a, U2surp, Gm28424, Tfdp2, Rasa2, ENSMUSG00000102097, Bfsp2, Parp3,
Rrp9, Mapkapk3, ENSMUSG00000102300, Hyal1, Rbm6, Inka1, Rnf123, Mst1, Apeh, Klhdc8b, Ccdc71, Dalrd3, Shisa5, Dhx30, Smarcc1, Elp6, Cmtm6, Gpd1l, Osbpl10, Stt3b, Gm33460, Gm16295, Oxsr1, ENSMUSG00000097820, Fyco1
